EXOC3 (Homo sapiens): relations recorded in curated interaction databases

EXOC3 interacts with APP (BioGRID) [PMID 21832049]; ATG16L1 (BioGRID) [PMID 37689310]; AVPR2 (BioGRID) [PMID 33961781]; BIRC6 (HPRD) [PMID 18329369]; BSG (IntAct/BioGRID) [PMID 26186194, 28514442, 33961781]; BUB3 (IntAct/BioGRID) [PMID 21988832]; C11orf52 (BioGRID) [PMID 34079125]; C9orf78 (BioGRID) [PMID 35241646]; CAV1 (BioGRID) [PMID 34079125]; CCDC136 (IntAct/BioGRID) [PMID 28514442, 33961781]; CCDC22 (BioGRID) [PMID 33961781]; CCDC8 (BioGRID) [PMID 24711643]; CDC42 (BioGRID) [PMID 31871319]; CDH1 (BioGRID) [PMID 25468996]; CEP44 (BioGRID) [PMID 33961781]; CFTR (IntAct) [PMID 36012204]; CLSTN2 (BioGRID) [PMID 33961781]; CMKLR1 (BioGRID) [PMID 33961781]; CXCR4 (BioGRID) [PMID 33961781]; DDRGK1 (BioGRID) [PMID 32807901]; DHX9 (BioGRID) [PMID 35831314]; DLG3 (BioGRID) [PMID 12738960]; DNAJC5 (BioGRID) [PMID 33957083]; DTNBP1 (IntAct/BioGRID) [PMID 26186194, 28514442, 33961781]; EBAG9 (BioGRID) [PMID 34079125].
EXOC3 interacts with EDNRB (BioGRID) [PMID 33961781]; EGFR (IntAct/BioGRID) [PMID 23956138, 25594178]; EP300 (BioGRID) [PMID 33742100]; ESR2 (BioGRID) [PMID 29509190]; EXOC1 (IntAct/BioGRID/HPRD) [PMID 9655500, 26344197, 27173435, 28514442, 33961781, 35831314]; EXOC2 (IntAct/BioGRID/HPRD) [PMID 9655500, 14525976, 22939629, 26344197, 27173435, 28514442 and 2 more]; EXOC4 (IntAct/BioGRID/HPRD) [PMID 9655500, 12687004, 12738960, 19889837, 22939629, 26344197 and 4 more]; EXOC5 (IntAct/BioGRID/HPRD) [PMID 9655500, 14525976, 22939629, 26344197, 27173435, 28514442 and 2 more]; EXOC6 (IntAct/BioGRID) [PMID 22939629, 26344197, 27173435, 28514442, 33961781, 35831314]; EXOC6B (IntAct/BioGRID) [PMID 27173435, 28514442, 33961781]; EXOC7 (IntAct/BioGRID/HPRD) [PMID 9655500, 26344197, 27173435, 28514442, 33961781, 35831314]; EXOC8 (IntAct/BioGRID/HPRD) [PMID 9655500, 22939629, 26344197, 27173435, 28514442, 33961781 and 1 more]; FBXW7 (BioGRID) [PMID 33658012]; FLOT1 (BioGRID) [PMID 34079125]; FPR1 (BioGRID) [PMID 33961781]; FSD2 (IntAct/BioGRID) [PMID 32296183]; GCC2 (IntAct/BioGRID) [PMID 28514442, 33961781]; GJA1 (BioGRID) [PMID 34079125]; GMCL1 (IntAct/BioGRID) [PMID 32296183]; GPR17 (BioGRID) [PMID 33961781]; GPR182 (BioGRID) [PMID 33961781]; GRIN2B (BioGRID) [PMID 12738960]; GTF2H2 (BioGRID) [PMID 35831314]; GTF2H2C (BioGRID) [PMID 35831314]; GTF2H2C_2 (BioGRID) [PMID 35831314].
EXOC3 interacts with GTPBP10 (BioGRID) [PMID 35831314]; GYPA (BioGRID) [PMID 33961781]; H2AC4 (BioGRID) [PMID 27248496]; H2AC8 (BioGRID) [PMID 27248496]; H4C1 (BioGRID) [PMID 27248496]; H4C11 (BioGRID) [PMID 27248496]; H4C12 (BioGRID) [PMID 27248496]; H4C13 (BioGRID) [PMID 27248496]; H4C14 (BioGRID) [PMID 27248496]; H4C15 (BioGRID) [PMID 27248496]; H4C16 (BioGRID) [PMID 27248496]; H4C2 (BioGRID) [PMID 27248496]; H4C3 (BioGRID) [PMID 27248496]; H4C4 (BioGRID) [PMID 27248496]; H4C5 (BioGRID) [PMID 27248496]; H4C6 (BioGRID) [PMID 27248496]; H4C8 (BioGRID) [PMID 27248496]; H4C9 (BioGRID) [PMID 27248496]; HNRNPA1L2 (IntAct/BioGRID) [PMID 30021884]; IFT20 (IntAct/BioGRID) [PMID 28514442, 33961781]; IL1R2 (IntAct/BioGRID) [PMID 28514442, 33961781]; IL7R (BioGRID) [PMID 33961781]; IMMP2L (IntAct/BioGRID) [PMID 31617661]; INSYN1 (BioGRID) [PMID 33961781]; IQCJ-SCHIP1 (BioGRID) [PMID 33961781].
EXOC3 interacts with KCNK3 (IntAct) [PMID 36012204]; KHDC4 (BioGRID) [PMID 21639856]; KIF2A (IntAct/BioGRID) [PMID 26496610]; KIF3A (IntAct/BioGRID) [PMID 28514442, 33961781]; KIR2DL4 (BioGRID) [PMID 33961781]; KIZ (IntAct/BioGRID) [PMID 28514442, 33961781]; KLC1 (IntAct/BioGRID) [PMID 28514442, 33961781]; KLC2 (IntAct/BioGRID) [PMID 28514442, 33961781]; KRAS (BioGRID) [PMID 30639242, 34079125]; KRT37 (BioGRID) [PMID 33961781]; KXD1 (IntAct/BioGRID) [PMID 28514442, 33961781]; LAMP3 (BioGRID) [PMID 34079125]; LAMTOR1 (BioGRID) [PMID 34079125]; LAPTM4B (IntAct) [PMID 25594178]; LCK (BioGRID) [PMID 34079125]; LRRC25 (BioGRID) [PMID 33961781]; LYN (BioGRID) [PMID 34079125]; MACROD1 (IntAct/BioGRID) [PMID 28514442, 33961781]; MAGEA9 (BioGRID) [PMID 33961781]; MAGEA9B (BioGRID) [PMID 33961781]; MARCKS (BioGRID) [PMID 34079125]; MCC (BioGRID) [PMID 33961781]; METAP1 (BioGRID) [PMID 26344197]; MKNK2 (IntAct/BioGRID) [PMID 26496610]; MLH1 (IntAct/BioGRID) [PMID 20706999].
EXOC3 interacts with MLNR (BioGRID) [PMID 33961781]; MYC (IntAct/BioGRID) [PMID 17353931, 29467282]; MYO5A (BioGRID) [PMID 22172676]; NTRK1 (BioGRID) [PMID 25921289]; OCIAD1 (BioGRID) [PMID 33961781]; OCLN (BioGRID) [PMID 34079125]; PCNA (IntAct) [PMID 26030842]; PIBF1 (IntAct/BioGRID) [PMID 28514442, 33961781]; PKD2 (IntAct/BioGRID) [PMID 28514442, 33961781]; PPP1R12C (IntAct/BioGRID) [PMID 32296183]; PRG4 (HPRD) [PMID 9655500]; PRPF19 (BioGRID) [PMID 21639856]; PTH2R (BioGRID) [PMID 33961781]; PTPRA (IntAct/BioGRID) [PMID 27880917, 32062451]; PTPRH (IntAct/BioGRID) [PMID 27880917]; RAB11A (BioGRID) [PMID 34079125, 37232246]; RAB25 (BioGRID) [PMID 37232246]; RAB35 (BioGRID) [PMID 34079125]; RAB4A (BioGRID) [PMID 34079125]; RAB5A (BioGRID) [PMID 34079125]; RAB9A (BioGRID) [PMID 34079125]; RABEP2 (BioGRID) [PMID 33961781]; RAC1 (BioGRID) [PMID 31871319]; RAC3 (BioGRID) [PMID 31871319]; RALA (HPRD) [PMID 11406615].
EXOC3 interacts with RALB (IntAct/BioGRID) [PMID 27173435]; RECQL4 (BioGRID) [PMID 29229926]; RGPD2 (IntAct/BioGRID) [PMID 28514442, 33961781]; RGPD5 (IntAct/BioGRID) [PMID 28514442, 33961781]; RGPD6 (IntAct/BioGRID) [PMID 28514442, 33961781]; RHOB (BioGRID) [PMID 34079125]; RHOD (BioGRID) [PMID 31871319]; RHOF (BioGRID) [PMID 31871319]; RHOG (BioGRID) [PMID 31871319]; RHOJ (BioGRID) [PMID 31871319]; RHOQ (BioGRID) [PMID 31871319]; RHOU (BioGRID) [PMID 31871319]; SCHIP1 (BioGRID) [PMID 33961781]; SCLT1 (IntAct/BioGRID) [PMID 28514442, 33961781]; SDC2 (IntAct/BioGRID) [PMID 28514442, 33961781]; SDC3 (BioGRID) [PMID 27880917]; SEPTIN2 (HPRD) [PMID 9655500]; SEPTIN5 (HPRD) [PMID 9655500]; SEPTIN7 (HPRD) [PMID 9655500]; SLC18A2 (BioGRID) [PMID 33961781]; SNW1 (IntAct/BioGRID) [PMID 20467437, 21639856]; STX6 (BioGRID) [PMID 34079125]; STX7 (BioGRID) [PMID 34079125]; TMED1 (IntAct/BioGRID) [PMID 27173435]; TMEM17 (IntAct/BioGRID) [PMID 26638075].
EXOC3 interacts with TRIM25 (BioGRID) [PMID 29117863]; TRIM32 (IntAct/BioGRID) [PMID 27173435]; TRIM67 (BioGRID) [PMID 36215168]; TRIP11 (IntAct/BioGRID) [PMID 28514442, 33961781]; TRMT2A (BioGRID) [PMID 26344197]; TULP3 (IntAct/BioGRID) [PMID 27173435]; VAMP2 (BioGRID) [PMID 23897890]; VPS52 (BioGRID) [PMID 33961781]; WDR76 (BioGRID) [PMID 27248496]; YTHDC1 (BioGRID) [PMID 34048709]; ZFPL1 (BioGRID) [PMID 34079125]; ZUP1 (BioGRID) [PMID 29576527].
EXOC3 is in a complex with EXOC1 (IntAct/CORUM) [PMID 11493706, 14681455, 22420621, 25964651, 26240175]; EXOC2 (IntAct/CORUM) [PMID 11493706, 14681455, 22420621, 25964651, 26240175]; EXOC4 (IntAct/CORUM) [PMID 11493706, 14681455, 22420621, 25964651, 26240175]; EXOC5 (IntAct/CORUM) [PMID 11493706, 14681455, 22420621, 25964651, 26240175]; EXOC6 (IntAct/CORUM) [PMID 11493706, 14681455, 22420621, 25964651, 26240175]; EXOC6B (IntAct) [PMID 14681455, 22420621, 26240175]; EXOC7 (IntAct/CORUM) [PMID 11493706, 14681455, 22420621, 25964651, 26240175]; EXOC8 (IntAct/CORUM) [PMID 11493706, 14681455, 22420621, 25964651, 26240175].